Organism: Danio rerio
Source: Gene Ontology annotations
Aspect: molecular function
Evidence codes: IBA biological aspect of ancestor; IEA electronic annotation

Genes annotated directly (1):
- pipox: enables, IEA; IBA

GO term: L-pipecolate oxidase activity
Catalysis of the reaction: L-pipecolate + O2 = 2,3,4,5-tetrahydropyridine-2-carboxylate + H2O2 + H+. Delta1-piperideine-6-carboxylate is also known as 2,3,4,5-tetrahydropyridine-2-carboxylate.
Identifier: GO:0050031
Parent terms: is a oxidoreductase activity, acting on the CH-NH group of donors, oxygen as acceptor
